Gene list: erythrocyte
Organism: Homo sapiens
Source: Harmonizome dataset TISSUES Curated Tissue Protein Expression Evidence Scores
Set type: tissue
Association: protein-tissue associations by integrating evidence from manual literature curation
Measurement: association by literature curation
Any of the hemoglobin-containing cells that carry oxygen to the tissues and are responsible for the red color of vertebrate blood. (BRENDA Tissue and Enzyme Source Ontology, BTO_0000424)

Genes (34):
- CYB5R3 (cytochrome b5 reductase 3)
- EPB41 (erythrocyte membrane protein band 4.1)
- CTSE (cathepsin E)
- GFUS (GDP-L-fucose synthase)
- GATA1 (GATA binding protein 1)
- CD58 (CD58 molecule)
- BBS1 (Bardet-Biedl syndrome 1)
- CD44 (CD44 molecule (IN blood group))
- PLSCR1 (phospholipid scramblase 1)
- ATP2B1 (ATPase plasma membrane Ca2+ transporting 1)
- ADD1 (adducin 1)
- CAT (catalase)
- MT1E (metallothionein 1E)
- MPP1 (MAGUK p55 scaffold protein 1)
- ALDH1A1 (aldehyde dehydrogenase 1 family member A1)
- ACHE (acetylcholinesterase (Yt blood group))
- STOM (stomatin)
- BLVRB (biliverdin reductase B)
- CYB5A (cytochrome b5 type A)
- BMI1 (BMI1 proto-oncogene, polycomb ring finger)
- PGK1 (phosphoglycerate kinase 1)
- ATP2B4 (ATPase plasma membrane Ca2+ transporting 4)
- LANCL1 (LanC like glutathione S-transferase 1)
- CD47 (CD47 molecule)
- GSR (glutathione-disulfide reductase)
- SKP1 (S-phase kinase associated protein 1)
- PRDX2 (peroxiredoxin 2)
- DMTN (dematin actin binding protein)
- GLO1 (glyoxalase I)
- EPB42 (erythrocyte membrane protein band 4.2)
- PRDX6 (peroxiredoxin 6)
- PUDP (pseudouridine 5'-phosphatase)
- ADD2 (adducin 2)
- PCMT1 (protein-L-isoaspartate (D-aspartate) O-methyltransferase)
